Gene set: preribosome, large subunit precursor (GO:0030687)
Species: Caenorhabditis elegans
Database: WormEnrichr library Coexpression Predicted GO Cellular Component 2018
Set type: genes predicted for the term from their co-expression with genes already linked to it

Genes (172):
aatf-1, agt-1, B0336.13, bop-1, C06E1.9, C16A3.6, C18A3.3, C25G4.2, C35D10.17, C43E11.9, ced-10, ceh-16, cir-1, coq-3, coq-4, cox-17, cox-4, cox-5A, cox-7C, cpf-2, csc-1, csn-5, cup-2, cyl-1, dao-5,
dib-1, did-2, dnc-5, dnj-30, dxbp-1, E02H1.1, eif-6, elb-1, emg-1, emre-1, exos-7, F10E9.4, F23B12.7, F29A7.6, F30A10.9, F37F2.2, F45H10.2, F52C12.6, F53E10.6, F54E7.9, F56B3.11, F56C11.3, frg-1, gldi-1, gtf-2H4,
H06I04.3, his-72, hmg-1.1, hpo-18, ife-2, kbp-4, knl-3, lido-11, lido-13, lido-9, lin-40, lpd-2, lpd-6, lsm-4, lsm-5, lsm-6, M02B7.2, mdt-10, moag-4, mog-2, mog-3, mrpl-13, mrpl-15, mrpl-38, mrpl-55,
mrps-11, mrps-16, mrps-28, mrps-5, mxl-2, nap-1, ndua-2, ndua-7, nobh-1, nog-1, nol-14, nol-16, nol-53, nst-1, nsun-1, ntl-2.1, nuaf-6, pqn-53, prdx-6, pro-1, pro-2, puf-12, pus-1, rbd-1, riok-2,
rnf-113, rnp-2, rnp-7, romo-1, rpb-10, rpb-11, rpb-12, rpb-6, rpc-11, rpc-25, rpl-23, rpl-37.1, rpl-37.2, rpl-38, rpoa-49, rps-16, rps-21, rps-27, rps-29, rrp-1, rrsr-1, rsl-24D1, rsy-1, sap-49, set-29,
sftb-2, smu-2, snr-1, snr-3, snr-5, snr-6, snr-7, snu-13, sut-1, T20B12.3, T22H9.1, T23D8.3, tac-1, tass-1, tcl-2, tin-10, tipn-1, tomm-20, trx-2, tut-1, ubc-19, utp-11, utp-14, vps-2, W04C9.2,
W04C9.4, W09C5.1, W09G3.8, wdr-46, Y119D3B.12, Y39B6A.34, Y40B1B.7, Y47G6A.9, Y48A6B.3, Y52B11A.10, Y53F4B.14, Y54E10A.10, Y54E5A.5, Y54G11A.9, Y61A9LA.10, Y75B8A.7, zhit-3, ZK1127.4, ZK1127.5, ZK795.3, ZK973.9, znf-593
